PRMT5
Homo sapiens, miEAA, miRTarBase mature

microRNAs (7):
hsa-miR-19a-3p, hsa-miR-25-3p, hsa-miR-32-5p, hsa-miR-320a-3p, hsa-miR-346, hsa-miR-92b-3p, hsa-miR-96-5p
